# PD081825

Organism: Homo sapiens
Source: Probes & Drugs

Targets (4):
- AKT3 (AKT serine/threonine kinase 3): biochemical pActivity 7.16
- AKT1 (AKT serine/threonine kinase 1): biochemical pActivity 8.22
- AKT2 (AKT serine/threonine kinase 2): biochemical pActivity 7.2
- GSK3B (glycogen synthase kinase 3 beta): cellular pActivity 5.99
